Organism: Homo sapiens
Source: Harmonizome dataset COMPARTMENTS Text-mining Protein Localization Evidence Scores 2025
Set type: cellular component
Association: protein-cellular component associations from automated text-mining of biomedical literature
Measurement: association by text-mining

Genes (1000):
BECN1, MAP1LC3B, ATG5, SQSTM1, ATG7, ULK1, ATG12, GABARAPL1, GABARAPL2, MTOR, MAP1S, ATG3, ATG16L1, MAP1B, ATG14, ATG13, MAP1LC3A, RB1CC1, PIK3C3, GABARAP, LAMP1, PINK1, CD300C, TFEB, NBR1,
CALCOCO2, ATG10, PIK3R4, AKT1, BNIP3, BCL2, LAMP2, UVRAG, ATG4B, WIPI1, ATG101, CASP3, PIK3CG, PIK3CB, CLSTN1, PIK3CA, STX17, BNIP3L, OPTN, AMBRA1, PRKN, WIPI2, CTSD, RPS6KB1, FUNDC1,
GAPDH, TP53, ULK2, MAP1LC3C, ZFYVE1, RUBCN, ANXA5, ATG9A, SNAP29, BAX, IL1B, MFN2, ATG4A, DNAH8, CTSB, SIRT1, HSPA8, VAMP8, RAB5A, SNCA, CYCS, ATG4D, BECN2, TAX1BP1, IL6,
BCL2L1, ATG4C, FOXO3, TOMM20, TNF, CTSS, DNM1L, TBK1, CASP8, PXDNL, RPTOR, IRGM, CASP9, PTEN, HIF1A, PARP1, MFN1, INS, ATG2A, KEAP1, FBF1, TSC2, NCOA4, CASP1, APP,
PPARGC1A, HSPA5, VMP1, FIS1, HDAC6, IFNG, EIF2AK3, DRAM1, RETREG1, EIF4EBP1, VDAC1, ERN1, MCOLN1, TGFB1, STAT3, TLR4, EGFR, HSPA4, ATG2B, NFE2L2, ATF6, RHEB, EPG5, WDR45, MYC,
TARDBP, RAB7A, WDFY3, FOXO1, PLEKHM1, JUN, MAPK3, EEA1, ATG9B, IL18, BAG3, CD4, RAB11A, HSP90AA1, STK11, PARL, GSK3B, CD8A, VCP, LRRK2, SOD1, HSP90AB1, HMOX1, XBP1, CTSL,
MAPK8, TRAF6, EIF2S1, TFE3, NFKB1, MCL1, VAMP7, RIPK1, CTNNB1, IL10, SH3GLB1, BCL2L13, CCPG1, DAPK1, NRBF2, EIF2AK2, NOD2, MAPT, MFF, UBQLN2, SIRT3, HMGB1, LGALS8, IFNB1, VPS39,
CHMP2B, CANX, IRF3, RIPK3, ATP13A2, BCL2L11, DDIT3, COX4I1, IGF1, TFAM, GPX4, PSEN1, CCL2, RAB1A, SRC, EGF, ATP12A, ATP4A, CAMKK2, MLKL, TLR2, APOE, TFRC, HSPB8, FBXO32,
CGAS, PARK7, RPS6KB2, PPARG, CCND1, ATG16L2, ATF4, RIGI, CXCL8, CD63, TEX264, NPC1, MAVS, MYD88, TECPR1, RAB24, IL1A, DNTT, VPS35, WDR45B, PHB2, TLR9, FADD, YKT6, FTH1,
VPS18, ATM, RAB8A, SESN2, MLST8, PNPLA2, PGAM5, GSDMD, FKBP8, MMP9, VPS4A, APAF1, TSG101, STUB1, VPS16, CALR, AGFG1, SEC62, TBC1D15, TLR3, RICTOR, ERBB2, MUL1, RTN3, SCGB1D1,
CASP7, VPS33A, CD274, RAB10, TRIM16, PPARA, VPS11, BACE1, BIRC5, BDNF, TMEM41B, AKT1S1, CFLAR, IFNA1, RPS6, SOD2, RAB33B, VTI1B, CREB1, CDKN2A, ATXN3, DEPTOR, HDAC9, DAPK2, RTL10,
CUL3, PLIN2, BRCA1, UBQLN1, SMURF1, TLR7, CYBB, ESR1, NQO1, ITPR1, RHOT1, FZR1, TP53INP2, AGXT, STAT1, IL4, FASLG, SLCO6A1, TOLLIP, VAPB, CTRL, USP30, GPX2, TRIM63, FUS,
STX7, XIAP, DENR, AIM2, ATL3, DDIT4, PI3, PMAIP1, PRKAA2, GPX3, BANF1, MIEF2, GPX7, GPX8, TNFRSF1A, GPX5, BRAF, GLB1, CDPF1, IL2, GOLPH3, AUP1, SMCR8, TCHP, GPX6,
MDM2, SCARB2, MYH14, GBA1, POTEF, SMPD1, DAPK3, MAP1LC3B2, SEC22B, NFKBIA, DNAJB1, HSPB1, RABIF, PTGS2, ABL1, PRKACB, CD44, PRKACG, IKBKB, LGALS3, CAV1, GORASP2, JAK2, ITPR3, IRS1,
FN1, NOD1, ACSL4, MAPK1, TNFRSF10B, PKM, DIRAS3, PRICKLE1, PRKAA1, ATXN3L, SPG11, RAB2A, H3-3B, GFAP, EIF2AK4, H3C13, RAB27A, TBC1D5, H3C7, H3-5, H3-4, H3-7, RAB32, NEDD4, ARL5B,
MAP3K5, CCZ1B, MMP2, MITF, MARCHF5, CSF2, CDK4, HSPB3, LGALS4, EIF4E, INSR, CLN3, SCARB1, PLEK, GCG, MCOLN3, TRAT1, PLEK2, MED12, DIABLO, SLC7A11, IGF2R, SREBF1, GOLGA2, IFIH1,
BAG1, CALM3, ZFYVE26, TNFSF10, SLC2A1, SIRT2, CHMP2A, ANXA8L1, DNM2, NLRC4, DCTN1, SNAPIN, GPT, CDK1, ESX1, IGF1R, MIURF, TBC1D14, TXNIP, CALML3, PTK2, CALML6, CALML5, CALML4, FTL,
LRSAM1, LRPAP1, USP13, CDK2, CXCL10, ARL8B, ZKSCAN3, MAP2K1, CD36, HSPA9, PPIF, AIF1, CXCR4, MCU, RAB35, ZUP1, STBD1, TBC1D25, ULK3, NOX4, CCL5, RHOA, HSP90B1, WDR41, RMDN3,
ITGAM, TRAPPC8, CCNB1, RBFOX3, CHUK, SIGMAR1, ENDOG, DRAM2, TBC1D2, CD81, ICAM1, SOX2, ERVW-1, LMNB1, LEP, RRAGC, SNAI1, RAB26, SNAP23, EDEM1, PLIN1, PTPRC, ISG15, CALCOCO1, HDAC1,
HSPB2, USP14, E2F1, PCNA, OSBP, SPHK1, ARF1, RAB29, IL13, PIRT, PSEN2, TH, RAB9A, CD9, NGF, CD40, ACE2, BBC3, PCSK1, PLIN3, TPCN2, IRF7, EP300, NLRP1, SIRT6,
EPAS1, NPC2, DNM1, TECPR2, SYNJ1, NRF1, RIPK2, PI4KB, TRAF3, UCP2, PRSS57, FKBP1A, PROM1, PGK1, VAPA, CD68, AMFR, HGS, MGAM, SESN1, CDK5, TNFRSF10A, MTMR14, CD86, VAMP3,
TMEM175, VPS13A, BAK1, KDR, TRADD, ATP6V0A1, RAB4A, TBC1D17, BIRC2, MAPK8IP1, ADIPOQ, SLC2A4, SMAD2, RRAGA, RUNX2, PACS2, IKBKG, FOXP3, NOTCH1, HTRA2, PPT1, RELA, IREB2, RAB8B, CDKN1B,
MAPK14, CDH2, EVA1A, HMGCR, CTLA4, CDC42, CFTR, UBA1, LIPE, CASP6, MTMR3, CCNL2, SLC40A1, RAB18, CAPN1, CSF1, SMAD3, PRKAB1, CASP2, DHX58, TREM2, PICALM, POU5F1, FIG4, ERVFRD-1,
STING1, CLEC16A, MMUT, NANOG, TIGAR, GRN, ERV3-1, SLC3A2, TOMM70, SH3GL2, PEX5, GSDMA, TYRP1, ACTA1, SERPINA1, FGF21, TSC1, PYCARD, TRIM5, SLC11A2, KIF5B, BCL2L2, CTTN, WHAMM, TNFRSF8,
SGK1, SNX18, SNX4, CXCL12, PSMD4, TINAGL1, TNFSF11, TFEC, FASN, TOMM40, CSF3, TJP1, ESRRA, RAB39B, ARF6, CASP4, IFNAR1, GJA1, GSR, NFE2, PECAM1, CIDEB, HOOK2, PNPLA5, RALB,
ABCA1, HDAC2, LDHA, FOXO4, USP8, CD80, NLRX1, MAN2C1, JAK1, HCLS1, ST13, CYLD, MAP3K7, STEAP3, CCNA2, ARIH1, RRAGD, TRIM21, OGA, MAPK9, SLTM, PRKCA, ASAH1, OMA1, CXCL1,
CKM, USP19, ANXA2, CHEK1, CD34, RAB1B, LPCAT3, ABCB1, AGER, NANOS3, TUFM, IKBKE, GZMB, USP15, NTRK1, MMP13, TMEM74, UBQLN4, BIN1, CCL3, RNF5, AKT2, SMAD4, ALS2, ITGAX,
SREBF2, TGOLN2, VPS29, PPP1R15A, SPTLC3, SH3GL3, CAPN2, PPARGC1B, IRF1, FLCN, TOM1, CKB, H2AX, MAPKAP1, IDE, CKMT1B, HRAS, ATF3, CHAMP1, G3BP1, CKMT2, KCTD11, FOS, RBX1, MPO,
RAB12, SDHC, EI24, TRIB3, GCLC, ELAVL1, TMEM106B, KLF4, TPCN1, VCAM1, UBE2S, FGF7, ATP6AP2, NUPR1, IDH1, BNIP1, GSDME, HDAC10, HDAC3, SIRT7, CXXC1, THY1, NTRK2, CDK6, UCHL1,
TP53INP1, NUFIP1, DGAT1, BTK, RRAGB, SIRT5, RAB27B, NLRP4, MADD, MRC1, LOX, RUBCNL, HUWE1, ACO1, KAT2B, SH3GL1, COX4I2, YIPF1, NAMPT, IDO1, AXL, HSPA1B, SEC61A1, PRKDC, RAB7B,
VPS26A, MMP3, VPS37A, RPS6KA1, USP6, BCAP31, DNMT1, SHH, LLGL1, FGF18, MAPK8IP3, XDH, ROCK1, STX8, KIT, TLR8, CLCN7, SNX1, AIFM2, GBP1, MEFV, ABCG2, NES, SKP1, VCL,
SEC24B, RAB6A, CLU, UBD, EZH2, TERT, IDH2, PRKCD, SEC13, IMMT, NEDD4L, FGF10, SNX5, SNX14, SPHK2, ZNF395, FGF8, CUL1, COX8A, PDIA3, CISD2, PLP2, MYH6, CCNA1, SLC38A9,
STX3, ZEB1, LAPTM4B, DGAT2, ATP6V1A, IL33, FGF9, STX4, TBKBP1, DDX53, GLIPR2, SMPD3, FGF17, VPS13C, FGF5, FGF4, DICER1, CD47, FGF20, LAMTOR1, FGF16, FLT3, TAB2, FGF22, LPIN1,
FBXO7, FGF6, CTSK, SORT1, IRAK1, GAA, FGF3, CS, STIM1, PDCD1, VAC14, BIRC3, OCLN, KAT2A, CDKN3, LMNA, CDC16, GCLM, TIMP1, PFKFB3, EGR1, SPAG9, APEX1, LMAN1, CASP10,
CCN2, MAOB, PEX3, LCN2, MSTN, IL22, SUMO1, UBE3A, PMCH, ZNF746, DPP4, P2RX7, ACE, SCD, NEDD8, YAP1, NR1H4, IL1R1, SYK, STAT2, ERO1A, APOB, AGO2, ZFYVE27, ADAM10,
B2M, CD38, VAMP2, SIRT4, VPS4B, HPRT1, DOK1, CD28, TCIRG1, TLR1, C1D, CLEC7A, ABCD3, GLS2, RAB23, OSBPL5, SEC16A, SHISA5, CCL4, BMAL1, BRD4, SNAP25, TAMALIN, SYP, XPO1,
NANOS2, CTSC, TM9SF1, TANK, SDCBP, NRAS, BID, TRAK1, GOPC, PLIN5, RHOT2, PLSCR3, PDGFRB, PREB, PRKD1, SH2D3A, ATL2, SEC24C, RAB21, CD24, FGF13, CYP2E1, NCSTN, IAPP, PCSK9,
EEF2K, RETREG3, TRIM32, CD19, SLC6A3, YWHAQ, EIF4G1, BIRC6, EFNA5, PI4K2A, HDAC4, RMC1, EPX, APOL1, ERN2, CTSA, STAT5A, MCOLN2, SOCS1, NIPSNAP1, STAT5B, OS9, SNAI2, CLTC, NUBP2,
JMY, KLHL20, UCP1, NKRF, BSCL2, ESR2, H6PD, STX6, PPARD, CERT1, ADRM1, RNF103-CHMP3, ATP6V0A2, PDCD6, ATF5, CPT1A, MTM1, EDN1, ACAN, SYN1, NPPA, SIAH1, CD40LG, SOCS3, CDIPT,
ARG2, TRIM25, TRIM23, LAP3, EXOC8, HNRNPA1, ITGB1, BCR, PLEKHM2, TIA1, HSPD1, TWIST1, CLCN3, DNPEP, RAP2B, RB1, FCGR3B, CISD1, RAB22A, ATP6V1B2, FLNC, NOX1, CCR2, PPP1CA, METTL3

Gene set: Autophagosome
Link: http://amigo.geneontology.org/amigo/term/GO:0005776
